GO term: glycerol-3-phosphate dehydrogenase (NAD+) activity
Species: Macaca mulatta
Database: Gene Ontology annotations
Description: Catalysis of the reaction: NAD+ + sn-glycerol 3-phosphate = dihydroxyacetone phosphate + H+ + NADH.
Identifier: GO:0141152
Synonyms: alpha-glycerol phosphate dehydrogenase (NAD) activity; alpha-glycerophosphate dehydrogenase (NAD) activity; glycerol phosphate dehydrogenase (NAD) activity; glycerol-3-phosphate dehydrogenase (NAD) activity; glycerol-3-phosphate dehydrogenase [NAD+] activity; glycerophosphate dehydrogenase (NAD) activity
Parent terms: is a glycerol-3-phosphate dehydrogenase [NAD(P)+] activity
Aspect: molecular function
Evidence codes: IEA electronic annotation

Genes annotated directly (2):
- GPD1 (glycerol-3-phosphate dehydrogenase 1): enables, IEA
- GPD1L (glycerol-3-phosphate dehydrogenase 1 like): enables, IEA
